Disease: impulse control disorder
Species: Xenopus tropicalis
Database: Alliance of Genome Resources disease annotations
Description: A disease of mental health that involves a failure to resist an impulsive act or behaviour that may be harmful to self or others.
Identifier: DOID:10937
Synonyms: disruptive, impulse control, and conduct disorders
Parent terms: is a disease of mental health
Child terms with annotated genes: trichotillomania (2); Brunner syndrome (2); pathological gambling (5); intermittent explosive disorder (3)
Evidence codes: IEA electronic annotation

Associated genes (5):
- LOC100497196 (prolactin): implicated via orthology, IEA based on PRL (Hsa)
- prl (prolactin, gene 1): implicated via orthology, IEA based on PRL (Hsa)
- prl.2 (prolactin, gene 2): implicated via orthology, IEA based on PRL (Hsa)
- oxtr (oxytocin receptor): implicated via orthology, IEA based on OXTR (Hsa)
- LOC100498019 (prolactin): implicated via orthology, IEA based on PRL (Hsa)

Further genes annotated to more specific terms (9):
maoa, hoxb8, comt, LOC100495198, slitrk1, drd4, comt.2, htr2a, LOC100135405
